PLN (Homo sapiens): relations recorded in MSigDB transcription factor motif sets

PLN has its expression controlled by ATF3; FOXO4; MYOD1; REPIN1; SRF; TEF.